Organism: Mus musculus
Source: Enrichr library CellMarker 2024
Set type: marker genes of a cell type
Resource: http://bio-bigdata.hrbmu.edu.cn/CellMarker/

Genes (152):
Mmp24, Ltf, Ifnlr1, Flot2, Mogat2, Nhsl2, Cpeb4, Aldh3b1, Cd9, Mapk13, Dstn, Klf5, Vcl, Padi4, Pfkfb4, Adpgk, Golim4, Apobr, Fmo5, Csrp3, Itgam, Crispld2, Glipr2, Cib2, Ly75,
Cybb, Dock5, S100a11, Hp, Hsd11b1, Olfml2b, Gsn, Tmem154, Card10, Cebpe, Mocos, Pilra, Mgll, Pstpip2, Wipi1, Pglyrp1, Zbtb7b, Mmp9, S100a8, Lima1, Chit1, Sqor, Nudt4, Prkcb, Igf2r,
Mcemp1, Fhip1b, Dgat1, Fgr, Gca, Arid3a, Chac1, Ptgs1, Lpcat2, S100a9, LILRB1, Hck, Bbln, Ckap4, Abhd5, Tesc, Acsl1, Stk39, Vasp, Tnfsf13b, Itgb2, Syne2, Slc6a12, Tmc8, St3gal5,
Rflnb, Plbd1, Zfp414, Cd300lf, Cyba, Map3k9, Vsir, Sorl1, Cemip2, Ccno, Rasgrp4, Gpsm3, Agap1, Il1r2, Slc25a16, C3, Anxa1, Tnnt1, Pram1, Slc40a1, Arrb2, Cpne3, Dhrs7, E2f2, C5ar1,
Gpr84, Slco4c1, Cxcr2, Gp1bb, Ncam1, Sord, Lcn2, Ncf1, Lrrk2, Igsf6, Mxd1, Actn1, Mgst1, Ets1, C1rl, Mgst2, Pi16, Arap3, Jdp2, Syne1, Alox5, Ltb4r1, Plscr1, Dgat2, Tinagl1,
Prdx5, Plaur, Sh3bp5, Ceacam1, F5, Camp, Ncf4, Lin28a, Pde2a, Dach1, Rhou, Ampd3, Slc25a24, Slc22a15, G0s2, Pygl, Id1, Cd177, Orm1, Clec5a, Ptgir, Optn, Trem1, Tmem216, Ffar2,
Lrg1, Zmpste24

Set: Stage I Neutrophil Bone Marrow Mouse
